GO term: positive regulation of interleukin-23 production
Species: Canis lupus familiaris
Database: Gene Ontology annotations
Description: Any process that activates or increases the frequency, rate, or extent of interleukin-23 production.
Identifier: GO:0032747
Synonyms: positive regulation of IL-23 production; up regulation of interleukin-23 production; up-regulation of interleukin-23 production; upregulation of interleukin-23 production
Parent terms: is a positive regulation of cytokine production; is a regulation of interleukin-23 production
Regulates: positively regulates interleukin-23 production
Aspect: biological process
Evidence codes: IEA electronic annotation

Genes annotated directly: involved in, IEA (4):
- IFNG (interferon gamma)
- MYD88 (MYD88 innate immune signal transduction adaptor)
- CSF2 (colony stimulating factor 2)
- PLCG2 (phospholipase C gamma 2)
